Organism: Homo sapiens
Source: Human Phenotype Ontology gene annotations

Genes with this phenotype in their diseases (25):
- SMARCA2 (SWI/SNF related BAF chromatin remodeling complex subunit ATPase 2): blepharophimosis-impaired intellectual development syndrome (OMIM:619293, 1/13)
- DDX59 (DEAD-box helicase 59): orofaciodigital syndrome V (OMIM:174300, 1/3)
- GTF2IRD1 (GTF2I repeat domain containing 1): Williams syndrome (ORPHA:904, very frequent)
- RFC2 (replication factor C subunit 2): Williams syndrome (ORPHA:904, very frequent)
- BUD23 (BUD23 rRNA methyltransferase and ribosome maturation factor): Williams syndrome (ORPHA:904, very frequent)
- BAZ1B (bromodomain adjacent to zinc finger domain 1B): Williams syndrome (ORPHA:904, very frequent)
- POGZ (pogo transposable element derived with ZNF domain): intellectual disability-microcephaly-strabismus-behavioral abnormalities syndrome (OMIM:616364, 6/25)
- LIMK1 (LIM domain kinase 1): Williams syndrome (ORPHA:904, very frequent)
- TMEM270 (transmembrane protein 270): Williams syndrome (ORPHA:904, very frequent)
- GTF2I (general transcription factor IIi): Williams syndrome (ORPHA:904, very frequent)
- SRRM2 (serine/arginine repetitive matrix 2): intellectual developmental disorder, autosomal dominant 72 (OMIM:620439, 8/22)
- FKBP6 (FKBP prolyl isomerase family member 6 (inactive)): Williams syndrome (ORPHA:904, very frequent)
- MED13L (mediator complex subunit 13L): Developmental delay-facial dysmorphism syndrome due to MED13L deficiency (ORPHA:369891, occasional)
- NCF1 (neutrophil cytosolic factor 1): Williams syndrome (ORPHA:904, very frequent)
- ELN (elastin): Williams syndrome (ORPHA:904, very frequent)
- TBL2 (transducin beta like 2): Williams syndrome (ORPHA:904, very frequent)
- EIF4H (eukaryotic translation initiation factor 4H): Williams syndrome (ORPHA:904, very frequent)
- VPS37D (VPS37D subunit of ESCRT-I): Williams syndrome (ORPHA:904, very frequent)
- DNAJC30 (DnaJ heat shock protein family (Hsp40) member C30): Williams syndrome (ORPHA:904, very frequent)
- CHAMP1 (chromosome alignment maintaining phosphoprotein 1): neurodevelopmental disorder with hypotonia, impaired language, and dysmorphic features (OMIM:616579, 5/5)
- METTL27 (methyltransferase like 27): Williams syndrome (ORPHA:904, very frequent)
- GTF2IRD2 (GTF2I repeat domain containing 2): Williams syndrome (ORPHA:904, very frequent)
- CLIP2 (CAP-Gly domain containing linker protein 2): Williams syndrome (ORPHA:904, very frequent)
- STX1A (syntaxin 1A): Williams syndrome (ORPHA:904, very frequent)
- PIGH (phosphatidylinositol glycan anchor biosynthesis class H): glycosylphosphatidylinositol biosynthesis defect 17 (OMIM:618010, 1/2)

Phenotype: Overfriendliness
A form of hypersociability that presents as mostly inappropriate friendliness towards others.
Identifier: HP:0100025
Synonyms: Excessive eagerness to interact with others; Excessive friendliness; Excessive gregariousness; Hypersociability; Overfamiliarity
Parent terms: is a Social disinhibition
